# placental site trophoblastic tumor

Organism: Drosophila melanogaster
Source: Alliance of Genome Resources disease annotations
Evidence codes: IEA electronic annotation

A choriocarcinoma that is characterized by low beta-hCG levels and arises from neoplastic transformation of intermediate trophoblastic cells.

Associated genes (1):
- dally (division abnormally delayed): marker via orthology, IEA based on GPC3 (Hsa)

Identifier: DOID:3596
Synonyms: placental-site gestational trophoblastic neoplasm; placental-site trophoblastic tumors; placental site trophoblastic tumour; placental trophoblastic tumor; placental trophoblastic tumors
Parent terms: is a choriocarcinoma
